Gene list: GAK
Species: Homo sapiens
Database: Harmonizome dataset Sanger Dependency Map Cancer Cell Line Proteomics
Description: cyclin G associated kinase. In all eukaryotes, the cell cycle is governed by cyclin-dependent protein kinases (CDKs), whose activities are regulated by cyclins and CDK inhibitors in a diverse array of mechanisms that involve the control of phosphorylation and dephosphorylation of Ser, Thr or Tyr residues. Cyclins are molecules that possess a consensus domain called the 'cyclin box.' In mammalian cells, 9 cyclin species have been identified, and they are referred to as cyclins A through I. Cyclin G is a direct transcriptional target of the p53 tumor suppressor gene product and thus functions downstream of p53. GAK is an association partner of cyclin G and CDK5. Two transcript variants encoding different isoforms have been found for this gene. [provided by RefSeq, Nov 2013] (NCBI Entrez Gene Database, 2580)
Link: https://cellmodelpassports.sanger.ac.uk/passports/SIDM00543
Set type: cell line
Association: gene-cell line associations by differential expression of genes across cell lines
Measurement: protein expression by mass spectrometry

Higher abundance (97):
MCAT, TRMU, MAP7D3, IGSF8, CHPT1, PPP1R7, UTP20, HADHB, CNP, EXOSC2, TMEM33, EXOSC5, ACSL1, LMF2, DHX30, SLC27A3, TIMM10B, HAUS5, SCAMP3, BOP1, FDFT1, POLR1A, GCLC, MYO5A, ARSA,
MRPS24, ZFYVE16, VWA8, SLC1A4, RAB32, NOM1, SORL1, NAA25, ATP6V0D1, ECM1, PREB, MTMR14, AARS2, ATP6V0A1, RBM28, VMA12, PDPR, DIMT1, HACL2, CYP51A1, SEC24A, ATPAF1, PMPCB, SLC35B2, YTHDC2,
DDX54, NOL6, USP36, DHX33, CLCN7, NEU1, ACSL3, NOP16, RAB38, NT5DC3, RBM19, SLC45A2, CHMP5, RAB27A, C20orf204, CERS1, NARS2, NDUFAF3, RNASEH1, VMA22, SAMM50, RRP8, CEP57, CHCHD3, MRM1,
HADHA, FAHD2A, FASTKD2, TRUB2, PES1, PNO1, TARS2, AATF, SACM1L, C11orf98, NOC4L, RAB7A, MRPS2, PARP4, TRABD, TIMMDC1, GEMIN4, HARS2, ITGA7, TIMM50, DHX37, SCO2

Lower abundance (98):
ACTA2, EPN2, TAB1, MYL6, HMBS, THYN1, UBLCP1, SRSF4, GALE, SMARCA1, MYCBP, DCAF8, NEK9, HNRNPD, TXNDC9, COPS6, PRIM2, MAN1B1, PHPT1, CARHSP1, KCMF1, PFDN5, DR1, COPS7B, LOC101929615,
CDC26, DNAJA2, SET, DYNLT1, ALDH7A1, NUP210, NUDCD3, NUDT16L1, GNG10, HNRNPK, NMRK2, INA, OXCT1, TARBP2, ATP1B1, PELO, THUMPD1, CDC42, SEMA3B, GPD1L, NFYC, PIK3R1, RPS23, CNTRL, BANF1,
MAPKAPK5, FNDC3B, GATA6, UBQLN4, CIZ1, HAO2, IGBP1, CEP41, TIPE3, RPAP3, LIN7A, ASS1, KIF15, BAIAP2L1, CNOT12, AGO4, RTF1, GYS2, SS18, CAPZA1, IVNS1ABP, RUNX1, BACC1, TLE3, LSM6,
PHF10, RPL27A, KPNA1, NELFA, HPRT1, ZNF207, PTBP1, KIF4A, RNF103, ARFGAP2, NEK7, HLCS, CAV1, POLR3F, HELLS, PIP5K1C, ANXA1, BCL10, SEC24B, CUL4B, ZNF703, YWHAE, ADK
